GO term: protein transport along microtubule
Species: Canis lupus familiaris
Database: Gene Ontology annotations
Description: The directed movement of a protein along a microtubule, mediated by motor proteins.
Identifier: GO:0098840
Parent terms: is a intracellular protein transport; is a transport along microtubule; is a microtubule-based protein transport
Child terms with annotated genes: axo-dendritic protein transport (1); intramanchette transport (1)
Aspect: biological process
Evidence codes: IEA electronic annotation

Genes annotated directly (2):
- CLIP3 (CAP-Gly domain containing linker protein 3): involved in, IEA
- CAMSAP3 (calmodulin regulated spectrin associated protein family member 3): involved in, IEA

Further genes annotated to more specific terms (2):
HSPB1, SPAG17
